Gene list: Idiopathic eosinophilic chronic pneumopathy
Species: Homo sapiens
Database: Enrichr library Rare Diseases AutoRIF ARCHS4 Predictions
Set type: genes associated with a disease
Resource: https://amp.pharm.mssm.edu/geneshot/

Genes (200):
ACOD1, ADA2, ADCY7, ADORA2A, ADPRH, AMPD3, ANPEP, ANXA11, APOBR, APOL3, ARAP1, ARHGAP31, ARHGEF2, ARPC1B, ARPC4, BCL3, C1QA, C1QC, C1S, CAPZB, CCL15-CCL14, CCL3, CCR1, CCR5, CCRL2,
CD1B, CD274, CD40, CD53, CD68, CD80, CD86, CHMP4B, CLEC10A, CMPK2, CREG1, CSF1R, CTDSP1, CTSH, CTSZ, CXCL11, CXCL16, CYBA, CYTH1, DHX58, DUSP5, EFHD2, EHBP1L1, EHD1, ELF4,
EMILIN2, EPSTI1, FBRS, FCGRT, FLVCR2, FURIN, GAK, GBP1, GBP2, GNAI2, GPR132, GPR84, GRAMD1A, GRINA, GRN, H6PD, HAPLN3, HCK, HCLS1, HELZ2, HLA-A, HLA-B, HLA-DPA1, HLA-DPB1, HLA-DRB1,
ICAM1, IFI35, IFIH1, IFNGR2, IL10RA, IL13RA1, IL15RA, IL1RN, IL27, IRF1, IRF5, IRF7, IRF9, ISG20, ITGAM, ITGAX, KCNQ1, KLF13, LAMP1, LAP3, LAPTM5, LGALS9, LILRB2, LILRB4, LIPA,
LITAF, LRP10, LSP1, MAN2B1, MAPKAPK2, MGAT1, MMP12, MMP19, MOB3C, MSC, MVP, MX1, MYO9B, NCKAP1L, NEURL3, NFKB1, NFKB2, NFKBIE, NINJ1, NUCB1, OAS1, OAS2, OASL, OGFR, OSCAR,
PARP10, PARP12, PIK3R5, PILRA, PIM3, PLAUR, PLEKHM2, PLEKHO1, PLEKHO2, PML, PNPLA6, PPM1M, PPP1R18, PRKCD, PTPN1, RAB7B, RAPGEF1, RASSF5, RELB, RHOG, RIPK1, RNF19B, RPS6KA1, RUFY4, SAMSN1,
SBNO2, SCAMP2, SECTM1, SH3BP1, SHFL, SIGLEC1, SIRPA, SLAMF1, SLAMF7, SLC15A3, SOCS1, SOCS3, SPI1, SQOR, SRC, STAT1, STAT3, STAT5A, STAT6, STX11, STXBP2, SUSD6, TAP1, TBC1D2B, TCIRG1,
TEP1, TGFB1, TICAM1, TMBIM1, TMEM127, TNF, TNFAIP2, TNFAIP8, TNFRSF14, TNFRSF1B, TNFSF10, TNIP1, TOM1, TPP1, TRAF1, TRIM25, TRIP10, TYK2, TYMP, UNC93B1, VASP, WDFY4, WDR81, ZC3H12A, ZNFX1
